# contact dermatitis

Organism: Xenopus laevis
Source: Alliance of Genome Resources disease annotations
Evidence codes: IEA electronic annotation

A type of acute or chronic skin reaction in which sensitivity is manifested by reactivity to materials or substances coming in contact with the skin. It may involve allergic or non-allergic mechanisms.

Associated genes (10):
- dock8.L (dedicator of cytokinesis 8 L homeolog): implicated via orthology, IEA based on DOCK8 (Hsa)
- il18.L (interleukin 18 gene 1 L homeolog): implicated via orthology, IEA based on IL18 (Hsa)
- il18.S (interleukin 18 gene 1 S homeolog): implicated via orthology, IEA based on IL18 (Hsa)
- il4r.L (interleukin 4 receptor L homeolog): implicated via orthology, IEA based on IL4R (Hsa)
- il4r.S (interleukin 4 receptor S homeolog): implicated via orthology, IEA based on IL4R (Hsa)
- pcdh1.L (protocadherin 1 L homeolog): implicated via orthology, IEA based on PCDH1 (Hsa)
- pcdh1.S (protocadherin 1 S homeolog): implicated via orthology, IEA based on PCDH1 (Hsa)
- stat4.L (signal transducer and activator of transcription 4 L homeolog): implicated via orthology, IEA based on STAT4 (Hsa)
- xrcc1.L (X-ray repair complementing defective repair in Chinese hamster cells 1 L homeolog): implicated via orthology, IEA based on XRCC1 (Hsa)
- xrcc1.S (X-ray repair complementing defective repair in Chinese hamster cells 1 S homeolog): implicated via orthology, IEA based on XRCC1 (Hsa)

Further genes annotated to more specific terms (76):
- apoc1.L (apolipoprotein C-I L homeolog)
- apoe.L (apolipoprotein E L homeolog)
- apoe.S (apolipoprotein E S homeolog)
- bdnf.L (brain-derived neurotrophic factor L homeolog)
- bdnf.S (brain-derived neurotrophic factor S homeolog)
- c3.L (complement C3 L homeolog)
- c3.S (complement C3 S homeolog)
- casp1.L (caspase 1 L homeolog)
- casp1.S (caspase 1 S homeolog)
- ccl20.L (C-C motif chemokine ligand 20 L homeolog)
- ccl20.S (C-C motif chemokine ligand 20 S homeolog)
- ccr2.L (chemokine (C-C motif) receptor 2 L homeolog)
- ccr2.S (chemokine (C-C motif) receptor 2 S homeolog)
- cd40.L (CD40 molecule, TNF receptor superfamily member 5 L homeolog)
- cd40.S (CD40 molecule, TNF receptor superfamily member 5 S homeolog)
- cldn1.L (claudin 1 L homeolog)
- cldn1.S (claudin 1 S homeolog)
- cldn23.L (claudin 23 L homeolog)
- col6a5.L (collagen type VI alpha 5 chain L homeolog)
- col6a5.S (collagen type VI alpha 5 chain S homeolog)
- ctla4.L (cytotoxic T-lymphocyte associated protein 4 L homeolog)
- ctla4.S (cytotoxic T-lymphocyte associated protein 4 S homeolog)
- f2.L (coagulation factor II, thrombin L homeolog)
- f2.S (coagulation factor II, thrombin S homeolog)
- flt1.L (fms-related tyrosine kinase 1 L homeolog)
- flt1.S (fms-related tyrosine kinase 1 S homeolog)
- gstm1.S (glutathione S-transferase mu 1 S homeolog)
- gstp1.L (glutathione S-transferase pi 1 L homeolog)
- gstt1.L (glutathione S-transferase theta 1 L homeolog)
- havcr1.L (hepatitis A virus cellular receptor 1 L homeolog)
- hnmt.L (histamine N-methyltransferase L homeolog)
- hnmt.S (histamine N-methyltransferase S homeolog)
- ifng.L (interferon gamma L homeolog)
- ifng.S (interferon gamma S homeolog)
- il13ra1.L (interleukin 13 receptor subunit alpha 1 L homeolog)
- il13ra1.S (interleukin 13 receptor subunit alpha 1 S homeolog)
- il13ra2.L (interleukin 13 receptor subunit alpha 2 L homeolog)
- il13ra2.S (interleukin 13 receptor subunit alpha 2 S homeolog)
- il21r.L (interleukin 21 receptor L homeolog)
- il21r.S (interleukin 21 receptor S homeolog)
- kdr.L (kinase insert domain receptor L homeolog)
- kdr.S (kinase insert domain receptor S homeolog)
- mbl2.L (mannose binding lectin 2 L homeolog)
- ngf.L (nerve growth factor L homeolog)
- ngf.S (nerve growth factor S homeolog)
- ngfr.L (nerve growth factor receptor L homeolog)
- ngfr.S (nerve growth factor receptor S homeolog)
- nod1.S (nucleotide binding oligomerization domain containing 1 S homeolog)
- nod1p.L
- npsr1.L (neuropeptide S receptor 1 L homeolog)
- nr1i2.L (nuclear receptor subfamily 1 group I member 2 L homeolog)
- nr1i2.S (nuclear receptor subfamily 1 group I member 2 S homeolog)
- ntrk1.L (neurotrophic receptor tyrosine kinase 1 L homeolog)
- ntrk1.S (neurotrophic receptor tyrosine kinase 1 S homeolog)
- selp.L (selectin P L homeolog)
- selp.S (selectin P S homeolog)
- shoc2.L (SHOC2 leucine-rich repeat scaffold protein L homeolog)
- shoc2.S (SHOC2 leucine-rich repeat scaffold protein S homeolog)
- stat6.L (signal transducer and activator of transcription 6 L homeolog)
- stat6.S (signal transducer and activator of transcription 6 S homeolog)
- tap2.L (transporter 2, ATP-binding cassette, sub-family B (MDR/TAP) L homeolog)
- tgfb1.L (transforming growth factor beta 1 L homeolog)
- tgfb1.S (transforming growth factor beta 1 S homeolog)
- timd4.L (T cell immunoglobulin and mucin domain containing 4 L homeolog)
- tlr2.L (toll like receptor 2 L homeolog)
- tlr2.S (toll like receptor 2 S homeolog)
- tlr7.L (toll like receptor 7 L homeolog)
- tlr8.L (toll like receptor 8 L homeolog)
- tnf.L (tumor necrosis factor L homeolog)
- tnf.S (tumor necrosis factor S homeolog)
- tnfaip6.L (TNF alpha induced protein 6 L homeolog)
- tnfaip6.S (TNF alpha induced protein 6 S homeolog)
- vdr.L (vitamin D receptor L homeolog)
- vdr.S (vitamin D receptor S homeolog)
- vegfa.L (vascular endothelial growth factor A L homeolog)
- vegfa.S (vascular endothelial growth factor A S homeolog)

Identifier: DOID:2773
Synonyms: contact dermatitides; contact dermatitis/eczema; Contact Eczema; contact hypersensitivities; Contact Hypersensitivity; Contact Sensitivities
Parent terms: is a dermatitis; is a Eczematous Skin Diseases
Child terms with annotated genes: allergic contact dermatitis (83)
